corpus mamillare
Danio rerio, ZFIN single-gene phenotypes, by affected structure or process

Brain structure which is located ventrolaterally to the caudal preglomerular nucleus and in the dorsomedial aspect of the caudal protrusion of the inferior lobe of the hypothalamus. From Neuroanatomy of the Zebrafish Brain.

Identifier: ZFA:0000334
Synonyms: mammillary body
Parent terms: is a anatomical entity; is a multi-tissue structure; part of caudal tuberculum
Aspect: zebrafish anatomy

Genes whose perturbation gives this phenotype (1):
- bsx (brain specific homeobox): (absent) bsx<m1376/m1376> ZDB-PUB-200626-3
